Phenotype: adenohypophyseal placode
Species: Danio rerio
Database: ZFIN single-gene phenotypes, by affected structure or process
Description: Portion of tissue that gives rise to the adenohypophysis.
Identifier: ZFA:0001198
Synonyms: pituitary placode
Parent terms: is a anatomical entity; is a portion of tissue
Aspect: zebrafish anatomy

Genes whose perturbation gives this phenotype (7):
- foxi1 (forkhead box i1): (increased size) x24Tg + MO2-foxi1 + MO2-gata3 ZDB-PUB-121030-17
- smo (smoothened, frizzled class receptor): (transformed to lens) smo<b641/b641> (AB) ZDB-PUB-010927-3
- mib1 (MIB E3 ubiquitin protein ligase 1): (absent) mib1<ta52b/ta52b> ZDB-PUB-160401-16
- rax (retina and anterior neural fold homeobox): (decreased amount) rx3<t25181/t25181> ZDB-PUB-161215-20; (absent) rx3<t25327/t25327> ZDB-PUB-161215-20
- otx2b (orthodenticle homeobox 2b): (decreased amount) otx2b<hu3625/hu3625> (AB) ZDB-PUB-200422-89
- gli1 (GLI family zinc finger 1): (decreased size) gli1<ts269/ts269> ZDB-PUB-081217-8
- gata3 (GATA binding protein 3): (increased size) x24Tg + MO2-foxi1 + MO2-gata3 ZDB-PUB-121030-17
